H3K4me3_Colon Smooth Muscle (part 2 of 3)
Homo sapiens, Harmonizome dataset Roadmap Epigenomics Histone Modification Site Profiles

Set type: histone modification site profile
Association: gene-histone modification site profile associations by modification of histone near gene in cell or tissue
Measurement: histone DNA-binding by ChIP-seq

Genes, continued:
TMEM255B, HJURP, MIR199A1, CRYAB, STAG3, LOC100131691, TIGD4, MVB12A, DFFB, ARMC5, ZC3H10, PPP2R5C, HEATR5B, ZNF182, PPARA, GNAZ, NPTX1, TAB3, C1orf53, TMEM250, MVD, FAM162A, ZNF425, PDSS1, LOC646762,
TMEM14B, LAMTOR3, TMEM127, ARHGDIA, SSBP1, MAP6, IZUMO1, PCCA, PCLO, TMEM232, TMEM42, SNHG10, CCDC89, SMS, CES1P1, CYRIB, PADI2, ADAMTSL5, MIGA1, SMARCC1, ZNF44, HSPD1, RANGAP1, BMP8A, TMEM100,
NDUFA8, SUPT7L, DLC1, TMEFF1, CLHC1, SNORA13, POLA2, C1RL-AS1, AGAP1, FBXO47, NOG, ATG101, ELAVL2, KLHL33, TMED8, ISG15, LOC100272217, IARS1, MAN1C1, CDK2, GCOM1, PTER, MED12, CDCA7, RGS7BP,
CCDC7, VANGL2, KDM8, WNT5A, APOM, ZNF510, TARBP2, PRKCQ, SS18L2, GDAP1, EFNB3, IMPA2, NDUFA10, ABCC10, C9orf43, NUF2, CNOT10, DPCD, CARMIL1, NOL8, TMC5, RBM42, PTDSS1, WWOX, ADAMTS19,
APLF, COPB2, GABPB1-IT1, DMAP1, FOSL1, RAB35, TENT4A, MYBL1, XRCC3, RHBDL2, CHD6, RIPPLY2, SPEF2, JUNB, SNRPN, FSBP, STK32C, RPP40, RBM47, NALF1, MYZAP, ERMAP, SENP2, ZNF684, CYB561,
BMS1P4, RPS7, S100PBP, TNFSF15, B3GALT4, ZSWIM3, CCNE2, DNPH1, NRBF2, PGM1, FAM221A, CELF2, ANKRD37, USP8, GOLGA2, LOC644838, DHRS4, CKAP2L, MAPRE3, FBLN7, AMER2, SLC30A10, STT3B, SPMIP4, PTPRM,
NUDT16L1, CHST6, CEP126, CHKB-CPT1B, MT1A, TTC3, ZNF565, ADAM22, NAT9, NHSL2, ZNF687, KBTBD8, DPH6, ZNF337, CCDC175, METTL2B, HDAC8, C6orf62, RAB5B, TLK2, SLC38A4, FHIP1A, ARHGAP26, ATG5, MTFMT,
USP10, ARFGEF3, ZNF271P, GIMAP7, GINS3, GALK2, DNAH14, RUFY2, ERO1A, HOXD13, SPTLC1, LOC728323, TMEM108, PLCL2, MC4R, ETAA1, ZNF385A, AP4B1, SWT1, KIF21B, DHODH, TP53, NLRP14, ODF2L, ACRBP,
HOXC13, ASRGL1, ZNF32, DPM1, DDI2, LCP1, SLMAP, TYW2, POLR2J4, SLC2A6, CFAP46, ABRACL, STAT2, NHEJ1, MX2, ZNF343, AK9, CDKN2A, PAIP2, SLC41A1, THNSL2, ST3GAL1, RNF121, LOXL1, TVP23C,
SMIM13, GPHRA, MTRR, DCAF11, POC5, SPINK2, DYNLT2B, ZNF18, SHC2, ZNF114, MIR1282, MRPS5, LINC00612, PNKD, GTF3C2, DDX55, CCDC13, KAZN, TCEAL3, RPL27, MICALL2, PAK1IP1, ACTN2, NPY2R, CDK9,
MAK16, TNFSF13B, AKR7A3, DMC1, STEAP1, SLC25A32, MIR210, VPS33B, NPHP1, GAB3, KAT5, LIN9, CDC42SE2, RANBP9, NLN, AQP5, STX8, WWC2-AS2, ZNF480, NDEL1, TRIM33, FSTL4, MPZL2, NECTIN1, CCDC141,
HSD17B7P2, PPP1R14C, MRPS35, PIGZ, VMP1, SNORD116-2, MGC16275, ZNF432, OSR2, PBRM1, KIF6, TBC1D8, CNTN4, WDSUB1, RIOK2, MEIS2, DOCK3, JUN, SCLY, NR2C2, KCTD2, ACOT12, PKD2, GUF1, PRPF3,
PEX7, SEC11C, PLIN2, HCRTR1, ZBTB39, LOC100379224, NT5DC3, STEAP4, MTNAP1, DNAH9, SRGAP1, COQ7, ACIN1, SLC75A1, ATAD3B, CHCHD6, TDP2, MBOAT2, BLOC1S5-TXNDC5, MYO5A, UBTD1, LOC100499484, GPR107, GCSH, HS6ST3,
ZNF334, CHIC1, AMN1, ERCC6L, IFT22, MEAF6, ASB16, GTF2A1, KLHDC8A, TXLNG, C14orf119, CIDEA, ALDOC, CD109, RAD51C, DEF8, CDS1, MIR484, ARSK, KCND1, ADAP1, AP3M2, FKBP15, ZNF175, SGSH,
STK25, ZZZ3, MIR4479, KCP, APBB2, CDIP1, FAM161A, NT5C, HPS4, SLC25A11, METTL25, H2AC20, MLX, CCNA1, CALB2, PRKAB2, ZNF875, PREP, AHCTF1, SMYD2, FAHD2A, LRP12, C9orf78, H2AC11, FAM24B-CUZD1,
MED22, TMEM170B, VDR, MMRN2, INA, NBPF1, GLRB, CHRD, ALYREF, SNORA50C, MIR564, MRPL47, CHD5, SPTSSB, ABAT, ANKRD31, XRCC6, SLC35E4, HACD4, ARFIP1, PITX3, HECA, DIPK1B, SKAP2, IFFO2,
CCDC24, ANKIB1, TMEM129, ZBTB45, SELL, LOC441242, NFU1, RFX3, MICOS10, GSS, PRDM15, SMO, RPS28, SPRING1, PDCD2, IP6K1, DCAF10, AXDND1, CRELD1, UBE2M, CDC20, RFC5, TWIST1, LMF1, ANKHD1,
NIBAN2, ZNF213, BTF3L4, PHTF2, MIR497HG, MST1L, ARL4A, INCENP, ABHD14B, C1orf159, SLC35B4, RHPN2, KCNK12, GMEB1, PMAIP1, FKTN, NUP35, UEVLD, ZNF197, DDIT4, DLX3, MANBA, ST3GAL3, HTR7, MIS18A,
LINC00473, LOC285626, CCDC82, ERMP1, MIPOL1, SIPA1L3, DYNLT2, KCTD18, POLR1C, HOXB13, RPL22L1, USP27X, FAM133B, CDC23, LOC389247, XRN2, R3HDM4, INVS, MIR4738, NPAS3, PLD5, SNORD49B, NCK1, SLC38A3, WASHC2C,
REX1BD, MRAP2, PCCB, LIAT1, PIANP, TLCD4-RWDD3, RCC1L, APOOL, ANKRD45, RNPS1, TIGD1, ZMAT2, CISD3, NSUN3, CMTM7, ZMYM5, TRMT13, RPS6KA4, GAPDH, STON1-GTF2A1L, GNPTAB, HBEGF, GMPR, UQCC3, TSG101,
CGRRF1, LOC100506469, R3HDM1, MORN5, VBP1, PPIE, HSPA13, LOC339874, WASHC2A, IL1RAPL2, STK32B, RPA2, GRTP1, MSTO1, NEMP2, UBLCP1, TAOK1, PTDSS2, RNF103-CHMP3, SPAG17, ZP3, DONSON, L2HGDH, EAF2, MTHFD2,
PPP4R3B, ECSIT, ENO2, THSD1P1, PPP1R1A, PLAAT3, RNF6, ITGB4, CENPL, CSTF1, HIBADH, KCNMB4, ZCCHC10, KLHL26, ELOVL1, IFT52, HSPA6, ZNF799, GTF2H5, SCYL1, ABCG2, MTTP, DRC2, RAD18, CCDC121,
PCNP, CLVS2, RRAGD, MIR3666, EXOC2, FBXO22, LYSMD3, HSD11B2, SIKE1, ZNF365, CDK5R2, SETDB1, APEX2, SAP30, PHYHIPL, PDZD9, OSMR, LYSMD1, ZNF212, CLN6, PRIMPOL, NUDT18, EFNA5, UFD1, C11orf91,
RAB11FIP3, ZNF22-AS1, MED4, ZNF500, RAB29, YIPF3, EFHC1, EBF4, SMIM19, TMPRSS2, WBP1, WDR6, TRIM2, BLOC1S3, HS3ST3A1, FGFR4, FZD2, C19orf12, CARD8-AS1, CLN3, TRAK2, ASAP3, CEP76, BBS4, IDH3A,
TBX3, GUSBP5, AMT, STK36, FLJ37035, WSCD1, RIIAD1, FBXO5, C4orf33, GANAB, INTS5, INPP4B, DNAAF4-CCPG1, HEMK1, ABCC3, TBKBP1, PRKRA, FAM227B, ZNF35, TOP2A, RANBP3L, SUCLA2, ZNF608, UBE2A, GNL3,
PBLD, PLAAT5, NDUFV1, MRPL13, NCAPG2, LOC100130992, EXOC4, SELENOK, HMGCLL1, ALOX12, LLGL1, PRR5, AKTIP, INKA2, ZNF862, PRR14, KCND2, KCNJ5, SYDE2, IRX3, MIR4289, ANXA2R, MET, WDR18, HAGH,
OXSR1, PCGF1, ARFGAP3, ATP9B, ARIH2OS, EML5, ZNF791, DBF4B, GPR158, SKIC8, RAP1GDS1, GTF2IRD1, RIC3, CD4, PHF14, TCF7L1, AURKAIP1, SLC35B1, MZT2A, FAM110A, CCDC57, PCDHAC2, POMK, TSPAN9, TRIM61,
SH3RF2, SLC7A6OS, DHX57, TRIM67, BTN2A3P, ERGIC3, SYT15, SLC27A4, ZFP3, NRK, TEPSIN, RBL1, UBAP2, ZNF273, SAMD9, ABHD17B, MARCHF3, MANBAL, TASP1, TIPIN, APBA3, COL27A1, GPBP1L1, ANG, MTMR8,
TMEM41B, JPT2, ORAI2, GTF3C1, ZSCAN9, GLI4, RARRES1, C3orf38, CEP20, SMIM29, GINS4, LOC100499489, SNORD26, COX15, SPATA32, PGPEP1, FLOT2, ZZEF1, XKR8, C15orf40, MOAP1, MIR3654, SLC9A9, CILP2, VTI1A,
LRRC41, EEF1A1, TFPI2, TXN2, GJB2, ANAPC10, MRPL10, MIR34B, ALK, RPS6KA6, DNAJC3, RPL4, SYN2, HABP4, ALDH18A1, C8orf33, MCUB, MIR375, MZF1, RPL32P3, SLC25A1, SLC39A1, WDR44, TMEM201, SDK2,
SNX4, MRGPRE, ASH2L, FREM3, BRD4, PPM1K, DHTKD1, EIF2B4, PGBD2, EPB41L5, SRXN1, ACOT13, RNF24, INO80B-WBP1, PTGER2, LENG9, SOCS4, C19orf73, SSR1, TRAF2, PSTPIP2, HEG1, TALDO1, CHMP4C, ZNF714,
ZNF770, TOX4, ARHGAP22, CREB1, EXOSC9, WDR33, WDR24, WDR48, SMAP1, RBBP7, RNASET2, GPC6, PEX11A, GGH, TMEM183A, RRN3, SYTL2, FAM168A, HSF2, GBP2, ANO10, MAT1A, LRFN2, DYNLT5, SYVN1,
HROB, NDUFB1, TMEM267, LINC00339, SLC66A1, SPACA9, DRG2, AGPAT5, NDUFS4, FAM86C1P, DSTYK, MTMR2, CCDC169-SOHLH2, CIBAR1, CCPG1, EMILIN2, FEN1, SERHL2, ZNF487, SFSWAP, CFAP161, JAKMIP1, GPR68, ZNF622, USP43,
AGO2, RRN3P2, MIR3935, LBX1, SARM1, NMU, WDR53, H3C11, PP12613, RPIA, RBM43, LLPH, ARMC6, MIR210HG, LRRIQ1, LMCD1, FLYWCH2, HACE1, SUPT6H, CFAP20DC, ACVR1C, THADA, COA3, HDAC9, LSR,
PXMP2, THBS3, NT5M, TSNARE1, PLPPR4, RAPGEF6, FANCF, THNSL1, SRCIN1, CWC15, LRRC20, TYRO3, ZNF34, CAVIN3, SNORD27, MTERF4, CNPY2, RND1, KCNB2, TMEM59L, EIF4E2, PORCN, SDE2, STARD10, COX14,
ZMYM4, TPRKB, ZNF513, BBOF1, CXADR, TNKS2, BMP3, TTBK2, VAMP3, GRM3, SMOC2, NISCH, ALDH1A3, CENPA, CNOT3, GAR1, ZNF717, ATP6V1C1, H2BC26, NEURL2, CCNQ, RBSN, CHPF, CYP26A1, ANTKMT,
USP15, RNF32, ATP6V1D, DPP8, LOC100507346, MFN2, FCHSD1, FA2H, MRPS22, PFKM, RPS6KA2, POLR3K, PMEL, EVI5L, SH3BGRL2, GMIP, SGO2, GNMT, VPS54, TBCD, LMTK3, MARCHF4, ZKSCAN2, PPFIA3, PACSIN1,
RPL7A, NUCB2, LOC100270804, SLC25A53, ATE1, ZNF621, LRRC61, WNT9B, CNOT1, SPICE1, ITPKA, GOT1, ZNF765, GFOD3P, PIGS, XPOT, ZNF594, DNMT1, VPS4A, RUSF1, ABITRAM, P2RX5, KRT10-AS1, AFDN-DT, CNTN1,
HMGXB4, RALGAPB, DACT2, SNORD45C, WDR45B, CFAP36, VPS28, NMNAT3, CRYL1, MZT1, SPRYD7, GOLGB1, ZRANB3, KCNS3, PDZRN4, BTBD6, PRR5-ARHGAP8, RPS6KA3, TMEM184C, PITPNB, HOXD1, HCN3, RTP4, IGFBPL1, AGK,
MRPS21, ERN1, PAPOLG, RHPN1-AS1, MTRF1, ECT2L, MIMS1, XRCC4, LHFPL3, PPP1R36, HSD11B1L, MRPL36, NPC2, MFSD2A, RBP7, TRMT10B, JAG2, PACS2, RIMKLA, DDX60, FARSB, PIGG, FAM66B, SEC62, ULBP1,
OIP5-AS1, STT3A, EEFSEC, WDR5, RSPO1, CYREN, KIF24, ATXN1L, SMIM8, MOCOS, MIR2861, CRABP2, NSL1, USP13, DHRS1, PUS3, SNX7, HAP1, RNF157, TAMM41, PRRG1, LINC00652, EEF1AKMT2, TRPC4, FRMD3,
QTRT1, PRKCH, SLC2A10, CCDC81, WDR74, WDR12, SESN3, ERCC3, NDE1, BMPER, RBM20, PCDHB5, NAIF1, ADI1, ZNF71, SPC25, ASPM, CFAP210, LPCAT3, PEAR1, PPP2R2C, ACSF2, DEPDC1B, DRC5, MGMT,
LY86, GPS1, C6orf120, ANXA11, HDHD2, TMX3, MYO9B, ZFP2, MIR1181, MIR423, TMEM74, CORO1B, COA1, KIF9, INPP5J, FBXL21P, PARP2, RAB5IF, ATOH7, CZIB, LRRC8C-DT, SPIRE1, ASIC1, EXOSC1, LOC100131347,
SPAST, WNK3, DELE1, KIRREL2, E2F7, ANKRD36B, CA2, ENTREP2, IFIH1, SCNM1, RSU1, TTC9, VTA1, RALGPS1, NMB, PALS1, TBC1D23, KIF3B, TBX6, FAM168B, SKA2, PCDHB13, BRIP1, CAND2, CCDC122,
SUZ12P1, INTS6, CILP, MMADHC, TRAPPC4, TEKT3, CFAP418, SEPHS2, RIPK4, CCDC74B, MCM10, HILPDA, CD276, GALNT4, CDC25C, GLRX5, FHAD1, KCNK13, CYP3A5, SYNJ2BP-COX16, MCF2L, TUBGCP3, CDK10, PRPF4, PCDH9,
CHST7, PSMB4, TWSG1, PHF24, SLC1A4, MDH1B, EGOT, DCTN3, PRKDC, TDP1, ZNF300P1, SP140, PDP1, TMEM160, SLC25A28, NEK9, UPF3A, ANKDD1A, PITRM1, LEPR, EID1, ZBTB11, MIR641, MTF1, SNORA74B,
FRG1, DOCK7, ADPGK, LOC643387, NDUFB5, RNU4ATAC, MTFR1L, SPRYD4, MYCL, TRIP12, PMM1, TTF1, TICRR, CETN2, C3orf80, HEYL, DEF6, PIGC, PHF2, TTC27, KREMEN1, CXCL3, NUP107, PPIH, LOC389705,
CCDC185, TCF24, DHDH, POM121L2, ADSS1, METRN, QSER1, CFAP61, GAS5, TRIM21, DHX33, RIMOC1, SOX8, SLC22A15, TSPAN12, GLYCTK, CDC20B, WWC1, TBC1D7, FDXACB1, CFAP91, SPSB2, ZNF410, MRE11, SEC24C,
TBC1D22B, ARPC1B, EIF2AK2, ERP44, NTAQ1, REEP5, ZNF142, PLRG1, AHR, RAB6C, CACNA2D2, CENPP, SMIM7, ZNF597, GTF2E2, DUS3L, ZNF783, FAM222B, OAS2, EXOC7, ALG14, EMID1, ERP29, INO80B, TNFSF12-TNFSF13,
EBPL, PMS2P1, MRPS33, EIF4B, TIMELESS, ERICH3, FMO4, EEF1B2, BLTP3A, BAALC, DGCR6, LYRM1, IPPK, MRPL14, MIR648, HOXD9, CABYR, RRP1B, DNAAF8, FMNL1, DIRAS3, DCAF13, SLC22A23, RICTOR, ZNF177,
BSN-DT, NRG2, LOC646903, CDK11A, BABAM2, DENR, KLHL18, CAMK2D, EEF1AKMT3, MYO7A, PPM1D, CACNA2D3, PIMREG, TRMT6, NOAZFP, PM20D1, RBM8A, CYC1, PSME3IP1, LOC100287015, ZNF624, SHOX2, FBXO17, DCHS1, CEP41,
DHCR24, GLYR1, SERPINE1, C6orf89, C22orf39, PTN, IMPA1, BCKDHB, GATD1, TOR3A, GPR176, TMEM138, PRKN, TMEM131L, GJA3, METTL6, B3GALNT1, BOLL, METTL16, ZDHHC16, MIR1207, ZNF623, QSOX2, RNF126, ZNF572,
PRELID2, FDX2, GTF2F1, NPNT, PPP3CA, COL25A1, GBA1LP, RIN1, IRAK1BP1, CHMP2B, ABCG4, RAD1, JAGN1, CARS1, C11orf65, TADA2A, ZNF727, TCEANC2, SNX10, TRHDE, STYX, ANKMY2, ZNF764, PPIF, NDUFA6,
TSLIG3C, BHMT2, ZNF729, PHKG2, CSRP2, NHLRC4, KMT5A, ZNF395, FBXO46, SYK, RPL7L1, NPAS2, POP7, USP20, SORD, NXPH2, MOSPD2, NMT1, CCDC34, NCOA7, IBTK, ITGB1BP1, NHP2, THAP7, UBN2,
SYNCRIP, IFT38, CHST13, LIG1, RAD51AP2, CWC25, TMEM229B, RPS10, MIR199B, ERBB2, ECHDC3, STIP1, PCED1A, RWDD1, SLX4, PDIA4, ZNF815P, NCLN, LOC441666, FST, H4C8, RPS24, OSBPL6, TUBA8, ZBTB26,
MYH7B, GPN3, SLC52A2, PRIM2, RHBG, RPS8, ZRSR2, OTUD4, SNHG20, LRRC14B, HRH2, KLHL12, MIR611, TMEM141, SMPD1, C16orf46, SMC1B, RAB4B-EGLN2, YPEL1, C6orf118, ART5, FBL, EEF2, TMEM94, MIR9-2,
MED8, AARD, JAKMIP2, LRRC42, CD320, PIGM, WAC, FN3KRP, TCEAL2, GUSBP4, SFRP1, NAPEPLD, LOC285074, FGF5, WDR35, GLS2, PGAM5, PAFAH1B3, OS9, SFXN5, AKIP1, XTBD1, FXR2, NDUFAF1, YJU2,
RABL3, PRXL2C, SCAI, FOXN2, RYR3, ATG10, BASP1, SUSD1, RSL1D1, FAIM2, CASP8, LHX6, CMC1, OSBPL1A, ATAD2B, EZH1, ARSA, LIN52, DLX1, ARHGAP33, UBE2W, ATOH1, WARS2, MGME1, BUB1B,
MRPL58, ZNF431, KIF7, SLC30A6, TXNDC5, SLC71A2, ACSL3, NUP85, EEF1AKMT1, CMC2, ARPIN, GPR12, TBC1D9B, OLA1, ISCA1, FMO5, ABHD12B, DTD1, MRPS16, DIDO1, URB1-DT, BLVRA, KCNJ2, RAPGEF4, GRHL1,
PLGRKT, TXNRD3, NUFIP1, PSMG3, PWP2, SEPTIN5, LOC100507373, ARHGEF7, ZBTB8B, OVOL2, HAGHL, WDFY3, ZNF548, GHDC, MIR3178, WDHD1, TOP1MT, TLX1NB, CLBA1, C12orf42, PSMB2, NRG4, NPM2, MMGT1, SMAD5-AS1,
SLC35F1, PECR, CENPE, SNCB, PDPK1, GORAB, KLHL20, NKX6-1, MLLT11, GPD1L, ZNF396, PLEKHH1, SFXN2, MAEA, IDUA, BBS12, TRIM71, ATG12, SH2B1, ANKRD28, ZSCAN23, CFAP43, FAM131C, CDK5R1, EGF,
ZNF354A, TIPARP-AS1, TBC1D32, WDR59, KCTD17, TP53TG1, SPECC1L, HMCES, LRR1, SUZ12, ZNF25, RABEP2, MARCHF2, TIMM9, UTS2B, VPS33A, TMEM145, LOC729506, KHK, POPDC1, LINC02716, FAM161B, FNTB, COA6, EMC3,
BYSL, GATA5, EGR1, OSTM1, LTAP1, FNDC4, TTI1, SKA3, NUP58, SIK1, LINC02880, SEPTIN9, FAM86DP, COG7, GPAM, PTPDC1, SUV39H1, SLC37A2, PARS2, WFDC2, ADAT1, PSMD3, EIF3D, LACTB, LCOR,
PPME1, HPCAL4, THEM6, SNORD76, REEP2, COX11, FRRS1L, IFT56, ZNF285, THOC7, PCNA-AS1, HCK, DHX34, DCLRE1B, SERAC1, RSBN1L, KIF18B, TMEM79, ITSN1, LOC728743, TMEM144, ANKRD33B, NIN, CD40, RBM45,
SCARB1, ZDHHC13, SGCZ, FBH1, LRRC8B, ARPC3, SZT2, FLJ45513, NDUFA12, MGAT2, COCH, SYF2, ZNF322, PRKCG, LGALS1, TRIM36, PMF1-BGLAP, ATPAF2, SOWAHB, LARP7, CFAP300, ABHD11, CSNK2A2, PIGF, SPTAN1,
PCDHB4, TRMT10C, SCMH1, LOC100507053, COL4A5, RTN4IP1, MLKL, GJC3, UCHL5, INPP1, LRRC3B, RAB6B, PSMB7, ARID3A, POLR2F, OGN, ASF1A, H1-10-AS1, CASP3, PLAAT1, CYP2U1, UBAP2L, TMPPE, IGFBP6, METTL21A,
QTRT2, APOBEC2, SLC71A3P, DERL1, GPC3, LOC286059, PDE7A, ZFP69B, EED, DTYMK, CACNG4, ZNF485, C1orf74, SPRYD3, NDUFAF8, PSMB1, MED7, RILPL2, VCF1, ITGA11, CHKB, CRACDL, LEPROTL1, PTCH2, ZNF331,
CA12, ZNF833P, CLDN1, FANCE, SLC35G6, DPY19L2P4, COX6A2, LOC100506474, RABL2B, TRIM25, ALG2, LOC728613, ACTR6, PIGU, MT1M, KLHDC4, TJAP1, KIAA0930, AIFM1, STX4, MMP24, ROCK1P1, NRDE2, SYNGR2, EIF2S1,
APLP2, GTF2H3, YPEL3, CCDC160, LGMN, PIGB, CIMIP6, NLGN1, NRF1, EIF3E, CLCN7, MSL3B, ZNF148, FAM120A2P, ABCB6, TRNAU1AP, PSMD11, GPC5, DPYSL4, C15orf61, CEP164, ZDHHC7, PRH1-PRR4, TMEM126A, ZC3H14,
SLC18B1, LOC284648, ZNF235, RNF123, NKAIN2, IST1, LANCL1, CYB5D2, XRCC2, ZNF710, CTSO, TECR, NHSL3, GPR153, NSD2, LARP1B, SLC16A6, SLC25A27, NSDHL, RNU6ATAC, PITHD1, SF3B6, ROPN1L, SPTSSA, PRKCE,
TCF3, ZNF28, CCDC25, KCNA4, SPATA7, ZDHHC17, CELF6, NOL10, KRABD1, MMP16, SLC35B3, LMNTD2, SLC35E1, SLC38A9, SUPT16H, MYO5C, BTBD8, VGF, HMGN4, NME1, TTI2, CELF4, GLCE, GALE, FARP2,
MECR, SMPD4, FBXO4, OSBPL3, RFX1, TRMT2B, MIR3154, LIPT2, RASGRF1, SNRPG, FERRY3, CTNNBIP1, MORN2, ALKBH4, CTTNBP2NL, RAB27A, TNFAIP1, CNPY1, RTL6, LCA5, GPC2, NUDC, LARS1, NEK10, KIAA1328,
SYBU, TRNP1, DPYSL2, SDF4, DPP9, N4BP2, NFRKB, ABL2, MTBP, MRPL37, HDX, AP1AR, LOC100134868, CCDC144BP, BPGM, EZH2, CHCHD3, SHROOM4, SLITRK5, LOC642846, UBR1, SDR42E1, TTC22, ANKRD16, TTC21A,
TSNAX, VAMP7, CDH10, TSHR, SLC47A1, LRIF1, ARID4A, HSPB6, PCDHAC1, RFC4, CCDC124, FIGNL1, ACBD6, NR2C2AP, CD274, LOC155060, WASHC3, CHAC1, PPP2R5E, ZDHHC1, FLCN, ZDHHC3, PUS10, SETD2, INPP5K,
DARS2, PHF10, IGF2BP1, ZBBX, DMAC2L, BMAL2, LRGUK, MCOLN2, PDCD1LG2, SLFN11, PTGDR, ZNF43, AREL1, PARD6B, PCDH17, MCM4, VAX1, AMZ2P1, POMZP3, C12orf75, DIRAS2, LOC400940, PIH1D2, EHD4, RARS2,
TPI1P2, SYNRG, ADH1B, SRRD, MACF1, IHH, DIO3, SERINC4, DGCR6L, SH3RF3, DNAJC19, FCHO1, SUGT1, MRNIP, RALBP1, KCTD19, ANAPC1, ECH1, FGD3, CKS2, UBL5, EHMT1, ANXA7, H2BC6, CMSS1,
IFT20, DRD2, CHN2, VWA2, ZNF391, MEGF8, SH3GL3, SNX24, EIF5A2, ADAMTS7, HGF, HSD17B14, CBL, DDX23, RHOBTB2, SMOX, RBBP4, ZFPL1, CCT6B, HHIPL1, METTL13, DIAPH1, HPSE, EPHA3, CSDC2,
SERF2, STEAP2, SDF2L1, ERAL1, ZSCAN16, ABO, TTK, RBM34, RHOG, AGBL5, FBXL9P, EPB41L4B, PPP1R3F, MAPK8IP1, GNPDA1, RBFOX2, NXF1, DARS1, CNEP1R1, HOMER3, LRRK2, MEF2B, C11ORF48, ADAMTS6, RALGAPA2,
SEL1L, EIF3F, AOX1, NCKAP5, TRIAP1, PTGIR, TLR2, ZNF584, GLB1L2, FOXRED1, GSTCD, GNS, ATP5ME, RCOR1, HARS1, TMEM186, VAV3, CDC37L1, TIMM21, SLC2A5, TRIM68, YPEL2, AOPEP, PPIL1, PTGER1,
SLC4A3, ACAD10, PILRB, PDCL3, TTC4, VOPP1, LPIN3, TIMM29, MRTFB, TMED9, FLJ16779, ZNF695, ZNF169, SAMD12, FNBP1L, LRTOMT, FAM222A, ZGRF1, TCF12, ZCCHC18, PSMA7, MTCP1, CXCL1, RAB40C, VCF2,
RRM1, ADCK1, PRPF6, EYA3, GRPEL1, ULBP3, SDF2, MCFD2, PC, MIR212, TNFRSF10C, TMEM158, TESK1, TAF13, MPHOSPH6, MCM8, DCBLD1, BBS5, ZNF138, MRPS7, GARNL3, CHCHD10, ATP6V0E1, SERTM2, KHDRBS2,
SHC3, TSPAN14, KCNN2, NEUROG2, PLIN3, CNIH3, AQP11, ESYT3, PHKG1, IKBKB, ZFX, LIAS, SYT7, REV1, EIF3J, ZNF112, DCUN1D1, CYB5B, HOXA10, CLSTN2, MCF2L2, ACSM3, AFG2A, TSC2, DNAAF11,
THAP5, RAP2A, RGS1, RHBDL3, KIF13B, ZFP41, NMNAT1, LSM1, NKX2-4, FBXL19-AS1, MOSPD1, EDIL3, SLC66A3, IL22RA1, FAXDC2, ZBTB37, RITA1, EFCAB7, MEGF10, NIPSNAP1, RMND5A, SMPD2, KICS2, GABRB2, RPL22,
ZFP62, MED25, RNF26, RAI14, SNRNP70, DCUN1D3, ILDR2, SLC12A9, TBC1D22A, CTDP1, ADIPOR2, EMD, ZSWIM5, DNAI7, TMED3, MTHFSD, EPS15L1, CWF19L2, ATR, SMYD4, TRABD, MYL6B, POM121C, ZDBF2, GGT1,
PXYLP1, NCKAP1L, RPAP2, UQCRQ, DYNC1H1, KBTBD11, GRIPAP1, ORC1, STMN3, SLC19A2, FAM163A, SGSM1, PALM, LYPD6B, SCYL2, RPN2, CIP2A, RASSF6, ZC3H8, BZW1, RBBP8, MRM2, DCTPP1, TBCB, ELFN2,
CYYR1, RELL1, STARD4, DNAJC27-AS1, TRAPPC8, SLC46A2, CCDC137, NUP214, B9D1, ACOT8, KIF15, C18ORF21, SNRPD1, MRPL30, JPX, REM1, DENND3, C1QL4, PPM1G, ZNF471, DPAGT1, LRRC75A, GNAS-AS1, ZNF146, TMEM37,
HARBI1, SIRT6, SLC33A2, ZMIZ2, ACY1, FANCI, DDX50, TMEM50B, METTL1, CALR3, PGM2L1, ZNF250, NLE1, TP53INP1, LINC00475, RABGAP1L, GRID1, GOLGA3, MMUT, LRFN3, DNM2, SH3KBP1, IL13RA1, ATP2A3, HCG25
